Organism: Rattus norvegicus
Source: Gene Ontology annotations
Aspect: molecular function
Evidence codes: IBA biological aspect of ancestor; IDA direct assay; IEA electronic annotation; ISO sequence orthology; ISS sequence or structural similarity; TAS traceable author statement

Genes annotated directly (14):
- Cln5 (CLN5 lysosomal BMP synthase): enables, ISO
- Manba (mannosidase beta): enables, IDA PMID:8702598
- Mbl1 (mannose binding lectin 1): enables, IDA PMID:11850428; IDA PMID:16272342; IDA PMID:22167201
- Mbl2 (mannose binding lectin 2): enables, IDA PMID:10589993; IDA PMID:11850428; ISO
- Cd209d (CD209d molecule): enables, IBA; IEA; ISO
- Clec4a (C-type lectin domain family 4, member A): enables, ISS
- Cd209e (CD209e molecule): enables, IBA; IEA
- Lman1 (lectin, mannose-binding, 1): enables, TAS PMID:11850423; IBA
- Clec4d (C-type lectin domain family 4, member D): enables, ISS; ISO
- Acr (acrosin): enables, ISS; IEA; ISO
- Lman2 (lectin, mannose-binding 2): enables, IBA; IEA; ISO
- Cd209a (CD209a molecule): enables, IBA; IEA; ISO
- Clec4a3 (C-type lectin domain family 4, member A3): enables, ISO
- Man2b1 (mannosidase, alpha, class 2B, member 1): enables, IDA PMID:8702598

Genes annotated directly: enables, IEA; ISO (6):
Clec4g, Colec10, Igf2r, Mrc1, Colec11, Clec4m

Genes annotated directly: enables, IBA (7):
Asgr1, Asgr2, Cd209al3, Clec10a, ENSRNOG00000069757, Lman1l, Lman2l

GO term: D-mannose binding
Binding to mannose, a monosaccharide hexose, stereoisomeric with glucose, that occurs naturally only in polymerized forms called mannans.
Identifier: GO:0005537
Parent terms: is a monosaccharide binding
